microRNA set: GO0007405 neuroblast proliferation
Species: Homo sapiens
Database: miEAA, miRWalk GO mature

microRNAs (32):
hsa-let-7b-5p, hsa-let-7e-5p, hsa-miR-1-3p, hsa-miR-100-5p, hsa-miR-101-3p, hsa-miR-124-3p, hsa-miR-1303, hsa-miR-16-5p, hsa-miR-186-5p, hsa-miR-18a-5p, hsa-miR-192-5p, hsa-miR-193b-3p, hsa-miR-196a-5p, hsa-miR-215-5p, hsa-miR-221-3p, hsa-miR-222-3p, hsa-miR-223-3p, hsa-miR-26b-5p, hsa-miR-27a-3p, hsa-miR-324-3p, hsa-miR-331-3p, hsa-miR-335-5p, hsa-miR-340-5p, hsa-miR-34a-5p, hsa-miR-375-3p,
hsa-miR-548b-3p, hsa-miR-590-3p, hsa-miR-615-3p, hsa-miR-7-5p, hsa-miR-9-5p, hsa-miR-93-5p, hsa-miR-96-5p
